viral RNA genome replication
Homo sapiens, miEAA, miRPathDB GO Biological process mature

microRNAs (2):
hsa-miR-21-5p, hsa-miR-203a-3p
